Relations of Homo sapiens TOMM40 in MSigDB transcription factor motif sets, through Pathway Commons

TOMM40 has its expression controlled by AR; E4F1; ELK1; ESR1 [PMID 20884965]; ESRRA; FOXN1; GABPA; GABPB1; GABPB2; SF1; SP1.